Organism: Homo sapiens
Source: Harmonizome
Phenotype-causing gene mutations of human phenotypes from disease knowledgebases

D2HGDH, GLUL, PDHX, PEX1 (subependymal cysts)
ARSB, DYM, GALNS, GLB1, WNT7A (prominent sternum)
CPT2 (antenatal intracerebral hemorrhage; Cerebral hemorrhage that occurs before birth. (Human Phenotype Ontology, HP_0007023))
PRG4 (generalized morning stiffness; A sensation of stiffness in the joints that occurs following waking up in the morning. (Human Phenotype Ontology, HP_0005197))
PABPN1 (progressive ptosis; A progressive form of ptosis. (Human Phenotype Ontology, HP_0007838))
PRKCD (membranous nephropathy)
MPZ, MTMR2, NEFL, PMP22, SOX10 (myelin outfoldings; The presence of excessive redundant myelin in the peripheral nerve sheath. (Human Phenotype Ontology, HP_0004336))
SMN1 (limb fasciculations; Fasciculations affecting the musculature of the arms and legs. (Human Phenotype Ontology, HP_0007289))
HCN4, KCNE3, SCN1B, SCN3B (abnormal st segment; An electrocardiographic anomaly of the ST segment, which is the segment that connects the QRS complex and the T wave. The ST segment normally has a duration of 80 to 120 ms, is flat and at the same level (isoelectric) as the PR and TP segment. (Human Phenotype Ontology, HP_0012249))
TTR (amyloid deposition in the vitreous humor)
COL8A2 (corneal degeneration)
UBIAD1 (crystalline corneal dystrophy)
PNPLA6 (choroidal dystrophy)
MLPH, MYO5A, RAB27A (melanin pigment aggregation in hair shafts)
CTC1, STK11, TEK (intestinal bleeding; Bleeding from the intestines. (Human Phenotype Ontology, HP_0002584))
NBEAL2 (reduced quantity of von willebrand factor; Decreased quantity of von Willebrand factor. (Human Phenotype Ontology, HP_0012147))
FGFR3, SQSTM1, TNFRSF11A (brain stem compression)
COL2A1 (splayed epiphyses; Flaring (widening) of the epiphysis. (Human Phenotype Ontology, HP_0200003))
ZMPSTE24 (generalized lipodystrophy; Generalized degenerative changes of the fat tissue. (Human Phenotype Ontology, HP_0009064))
KIFBP, TAT (corneal ulceration)
ACVR1 (progressive cervical vertebral spine fusion)
ALPL, CHUK, NOG, PAPSS2 (lower limb undergrowth; Leg shortening because of underdevelopment of one or more bones of the lower extremity. (Human Phenotype Ontology, HP_0009816))
BCS1L (hair shafts flattened at irregular intervals and twisted through 180 degrees about their axes)
ACVRL1, ENG, SMAD4 (hepatic arteriovenous malformation)
ADGRV1, GNAO1, SCN1A, STXBP1 (generalized tonic seizures; Generalized seizures with sustained increase in muscle contraction lasting a few seconds to minutes. (Human Phenotype Ontology, HP_0010818))
ATP7B (mixed demyelinating and axonal polyneuropathy)
HOXA11 (proximal radio-ulnar synostosis; An abnormal osseous union (fusion) between the proximal portions of the radius and the ulna. (Human Phenotype Ontology, HP_0005037))
SERPING1 (pharyngeal edema; Abnormal accumulation of fluid leading to swelling of the pharynx. (Human Phenotype Ontology, HP_0011855))
TBX1 (parathyroid agenesis; Aplasia of the parathyroid gland. (Human Phenotype Ontology, HP_0008211))
RPS6KA3 (bifid sternum; The sternal cleft is a rare congenital anomaly resulting from a fusion failure of the sternum. (Human Phenotype Ontology, HP_0010309))

Collection: HPO Gene-Disease Associations
